Set: TG(18:3(6Z,9Z,12Z)/18:3(9Z,12Z,15Z)/o-18:0)
Species: Homo sapiens
Database: Harmonizome dataset HMDB Metabolites of Enzymes
Link: http://www.hmdb.ca/metabolites/HMDB53180
Set type: metabolite
Association: protein-metabolite associations by manual literature curation
Measurement: association by literature curation

Genes (34):
- APOA1 (apolipoprotein A1)
- APOA4 (apolipoprotein A4)
- APOA5 (apolipoprotein A5)
- APOB (apolipoprotein B)
- APOC3 (apolipoprotein C3)
- APOE (apolipoprotein E)
- CD36 (CD36 molecule (CD36 blood group))
- CEL (carboxyl ester lipase)
- CES1 (carboxylesterase 1)
- CETP (cholesteryl ester transfer protein)
- CPT1A (carnitine palmitoyltransferase 1A)
- CPT1B (carnitine palmitoyltransferase 1B)
- CPT2 (carnitine palmitoyltransferase 2)
- DGAT1 (diacylglycerol O-acyltransferase 1)
- DGAT2 (diacylglycerol O-acyltransferase 2)
- LIPA (lipase A, lysosomal acid type)
- LIPC (lipase C, hepatic type)
- LIPE (lipase E, hormone sensitive type)
- LIPF (lipase F, gastric type)
- LIPG (lipase G, endothelial type)
- LPL (lipoprotein lipase)
- MGLL (monoglyceride lipase)
- MOGAT1 (monoacylglycerol O-acyltransferase 1)
- MOGAT2 (monoacylglycerol O-acyltransferase 2)
- MOGAT3 (monoacylglycerol O-acyltransferase 3)
- MTTP (microsomal triglyceride transfer protein)
- P4HB (prolyl 4-hydroxylase subunit beta)
- PLB1 (phospholipase B1)
- PNLIP (pancreatic lipase)
- PNLIPRP1 (pancreatic lipase related protein 1)
- PNLIPRP2 (pancreatic lipase related protein 2 (gene/pseudogene))
- PNPLA3 (patatin like domain 3, 1-acylglycerol-3-phosphate O-acyltransferase)
- PNPLA4 (patatin like domain 4, phospholipase and triacylglycerol lipase)
- SLC27A1 (solute carrier family 27 member 1)
